Set: response to fatty acid
Species: Homo sapiens
Database: Harmonizome dataset GO Biological Process Annotations 2025
Description: Any process that results in a change in state or activity of a cell or an organism (in terms of movement, secretion, enzyme production, gene expression, etc.) as a result of a fatty acid stimulus. (Gene Ontology, GO_0070542)
Link: http://amigo.geneontology.org/amigo/term/GO:0070542
Set type: biological process
Association: gene-biological process associations from curated gene annotations
Measurement: association by literature curation

Genes (21):
- OR51E2 (olfactory receptor family 51 subfamily E member 2)
- FOXO1 (forkhead box O1)
- PDK3 (pyruvate dehydrogenase kinase 3)
- SOX9 (SRY-box transcription factor 9)
- FFAR3 (free fatty acid receptor 3)
- ILDR1 (immunoglobulin like domain containing receptor 1)
- PPP5C (protein phosphatase 5 catalytic subunit)
- GLDC (glycine decarboxylase)
- LPL (lipoprotein lipase)
- NR1H4 (nuclear receptor subfamily 1 group H member 4)
- FFAR2 (free fatty acid receptor 2)
- KCNK4 (potassium two pore domain channel subfamily K member 4)
- FFAR1 (free fatty acid receptor 1)
- SCD (stearoyl-CoA desaturase)
- PDK4 (pyruvate dehydrogenase kinase 4)
- CD36 (CD36 molecule (CD36 blood group))
- PRKCD (protein kinase C delta)
- FOXO3 (forkhead box O3)
- IRS1 (insulin receptor substrate 1)
- PID1 (phosphotyrosine interaction domain containing 1)
- UCP1 (uncoupling protein 1)
